Organism: Homo sapiens
Source: miEAA, NPInter precursor

microRNAs (1):
hsa-mir-196a-2

microRNA set: NONHSAG011964
